Organism: Homo sapiens
Source: Gene Ontology annotations
Aspect: molecular function
Evidence codes: IDA direct assay; IEA electronic annotation; TAS traceable author statement

Genes annotated directly (1):
- MOCS2 (molybdenum cofactor synthesis 2): contributes to, IDA PMID:12732628; IDA PMID:15073332 | enables, IDA PMID:25709896; TAS; IEA

Complexes and other annotated entities (1):
- Molybdopterin synthase complex: enables, IDA PMID:16021469

GO term: molybdopterin synthase activity
Catalysis of the conversion of precursor Z to molybdopterin, the final step in molybdopterin biosynthesis.
Identifier: GO:0030366
Parent terms: is a sulfurtransferase activity
